Organism: Homo sapiens
Source: miEAA, miRTarBase mature

microRNAs (86):
hsa-miR-1200, hsa-miR-1227-3p, hsa-miR-1228-3p, hsa-miR-1236-3p, hsa-miR-1238-3p, hsa-miR-1262, hsa-miR-1273h-5p, hsa-miR-1303, hsa-miR-149-3p, hsa-miR-1910-3p, hsa-miR-2114-3p, hsa-miR-30b-3p, hsa-miR-3149, hsa-miR-3192-5p, hsa-miR-361-3p, hsa-miR-3612, hsa-miR-3679-3p, hsa-miR-3689a-3p, hsa-miR-3689b-3p, hsa-miR-3689c, hsa-miR-377-3p, hsa-miR-4252, hsa-miR-4267, hsa-miR-4292, hsa-miR-4308,
hsa-miR-4324, hsa-miR-4438, hsa-miR-455-3p, hsa-miR-4691-5p, hsa-miR-4701-3p, hsa-miR-4722-3p, hsa-miR-4728-5p, hsa-miR-4742-3p, hsa-miR-4756-3p, hsa-miR-4797-5p, hsa-miR-501-3p, hsa-miR-502-3p, hsa-miR-508-5p, hsa-miR-5089-5p, hsa-miR-5186, hsa-miR-5193, hsa-miR-542-3p, hsa-miR-544b, hsa-miR-545-3p, hsa-miR-5588-3p, hsa-miR-590-3p, hsa-miR-619-5p, hsa-miR-650, hsa-miR-6504-3p, hsa-miR-6506-5p,
hsa-miR-6507-3p, hsa-miR-6511a-5p, hsa-miR-6512-3p, hsa-miR-660-3p, hsa-miR-661, hsa-miR-670-3p, hsa-miR-6720-5p, hsa-miR-6727-3p, hsa-miR-6734-3p, hsa-miR-6736-5p, hsa-miR-6742-3p, hsa-miR-6747-3p, hsa-miR-6749-3p, hsa-miR-6776-5p, hsa-miR-6779-5p, hsa-miR-6780a-5p, hsa-miR-6785-5p, hsa-miR-6791-3p, hsa-miR-6791-5p, hsa-miR-6792-3p, hsa-miR-6799-5p, hsa-miR-6807-5p, hsa-miR-6823-3p, hsa-miR-6829-3p, hsa-miR-6849-3p,
hsa-miR-6858-3p, hsa-miR-6869-5p, hsa-miR-6872-3p, hsa-miR-6881-3p, hsa-miR-6883-5p, hsa-miR-7106-5p, hsa-miR-7151-3p, hsa-miR-766-3p, hsa-miR-767-5p, hsa-miR-7977, hsa-miR-877-3p

microRNA set: TLCD2
